# antisigma factor binding

Organism: Escherichia coli K-12
Source: Gene Ontology annotations
Aspect: molecular function
Evidence codes: IBA biological aspect of ancestor; IDA direct assay; IPI physical interaction

Binding to an antisigma factor, a factor which inhibits the ability of the sigma factor to function as a transcriptional initiator.

Genes annotated directly (2):
- rseB (anti-sigma factor stabilizing protein RseB): enables, IDA PMID:9159522; IBA
- ptsH (phosphocarrier protein HPr): enables, IPI with rsd PMID:24324139

Identifier: GO:0045152
Parent terms: is a protein binding
